Organism: Macaca mulatta
Source: Gene Ontology annotations
Aspect: biological process
Evidence codes: IEA electronic annotation

Genes annotated directly (1):
- FOXJ1 (forkhead box J1): involved in, IEA

Further genes annotated to more specific terms (1):
AIRE

GO term: central tolerance induction
Tolerance induction in the central lymphoid organs: the thymus and bone marrow.
Identifier: GO:0002508
Parent terms: is a tolerance induction
Child terms with annotated genes: central tolerance induction to self antigen (1)
